Relations of Homo sapiens PFDN5 in curated interaction databases, through Pathway Commons

PFDN5 interacts with AARS2 (BioGRID) [PMID 33961781]; AARSD1 (BioGRID) [PMID 22863883]; ABHD18 (BioGRID) [PMID 33961781]; ABI2 (IntAct/BioGRID) [PMID 32296183]; ACSF3 (BioGRID) [PMID 33961781]; ACSS1 (BioGRID) [PMID 33961781]; ACTB (HPRD) [PMID 14634002]; ACTC1 (BioGRID) [PMID 30890647]; ACTR1A (BioGRID) [PMID 34079125]; ACTR3 (BioGRID) [PMID 34079125]; AFG2A (BioGRID) [PMID 26472760]; ALK (IntAct/BioGRID) [PMID 35384245]; ANKRD55 (IntAct/BioGRID) [PMID 32296183]; ARF1 (DIP) [PMID 21572988]; ARMC6 (BioGRID) [PMID 26344197]; ARPC2 (BioGRID) [PMID 22863883]; ATF2 (BIND) [PMID 15546613]; ATOSB (IntAct/BioGRID) [PMID 32296183]; BAP1 (BioGRID) [PMID 35446349]; BCAS2 (IntAct/BioGRID) [PMID 32296183]; BCKDK (BioGRID) [PMID 33961781]; BCL6 (BIND/IntAct/BioGRID) [PMID 15531890, 32296183]; BHLHE40 (IntAct/BioGRID) [PMID 32296183]; BRMS1 (HPRD) [PMID 16919237]; BTRC (BioGRID) [PMID 25900982].
PFDN5 interacts with C10orf55 (IntAct/BioGRID) [PMID 32296183]; C10orf62 (IntAct/BioGRID) [PMID 32296183]; C22orf39 (IntAct/BioGRID) [PMID 32296183]; CALCOCO2 (IntAct/BioGRID) [PMID 21516116, 25416956]; CALR (BioGRID) [PMID 22863883]; CASP14 (BioGRID) [PMID 33961781]; CCDC198 (IntAct/BioGRID) [PMID 32296183]; CCDC8 (DIP) [PMID 21572988]; CCND2 (BioGRID) [PMID 27371349]; CCT2 (DIP/BioGRID) [PMID 21572988, 35271311]; CCT3 (DIP/BioGRID) [PMID 21572988, 24981860]; CCT4 (BioGRID) [PMID 24981860, 35271311]; CCT6A (DIP/BioGRID) [PMID 21572988, 24981860, 35271311]; CCT6B (DIP) [PMID 21572988]; CCT7 (DIP/BioGRID) [PMID 21572988, 24981860]; CCT8 (BioGRID) [PMID 22939629, 24981860]; CDC73 (BioGRID) [PMID 24981860]; CIMIP1 (IntAct/BioGRID) [PMID 32296183]; CLINT1 (BioGRID) [PMID 35271311]; CPLX1 (BioGRID) [PMID 22939629]; CRAT (BioGRID) [PMID 33961781]; CREBBP (BIND) [PMID 15616580]; CSPP1 (IntAct/BioGRID) [PMID 32296183]; CTSH (BioGRID) [PMID 33961781]; CUL1 (DIP) [PMID 21572988].
PFDN5 interacts with CUL2 (DIP/BioGRID) [PMID 17786314, 21572988]; CUL7 (DIP) [PMID 21572988]; D2HGDH (BioGRID) [PMID 33961781]; DARS1 (BioGRID) [PMID 22939629]; DCAF11 (BioGRID) [PMID 37689310]; DCAF12 (BioGRID) [PMID 37689310]; DCAF4 (BioGRID) [PMID 33961781, 37689310]; DCAF5 (BioGRID) [PMID 26186194, 33961781]; DCAF6 (BioGRID) [PMID 37689310]; DCAF7 (IntAct/BioGRID) [PMID 27705803, 35016035, 37689310]; DDB2 (IntAct/BioGRID) [PMID 26186194, 28514442, 33961781]; DEFB123 (BioGRID) [PMID 33961781]; DHFR2 (BioGRID) [PMID 34079125]; DHRS4L1 (BioGRID) [PMID 33961781]; DHRS4L2 (BioGRID) [PMID 33961781]; DMRT3 (IntAct/BioGRID) [PMID 32296183]; DNAJB8 (BioGRID) [PMID 33957083]; DOK4 (IntAct/BioGRID) [PMID 32296183]; DOK5 (IntAct/BioGRID) [PMID 32296183]; DUSP9 (BioGRID) [PMID 27432908, 28675297]; DYNC1I1 (BioGRID) [PMID 28718761]; DYNC1I2 (BioGRID) [PMID 28718761, 34079125]; E2F1 (BIND) [PMID 11799066, 11799067]; E2F4 (BIND) [PMID 11799066, 11799067, 15525513, 15782160]; EEF1AKMT3 (BioGRID) [PMID 23349634].
PFDN5 interacts with EEIG1 (IntAct/BioGRID) [PMID 32296183]; EGR1 (BioGRID) [PMID 18281035]; EIPR1 (IntAct) [PMID 25036637]; ELAC2 (BioGRID) [PMID 33961781]; ELK3 (IntAct/BioGRID) [PMID 32296183]; ELOB (BioGRID) [PMID 17786314]; ELP3 (BIND) [PMID 15616580]; ELSPBP1 (BioGRID) [PMID 33961781]; ERCC8 (BioGRID) [PMID 29531219, 37689310]; ESPNL (IntAct/BioGRID) [PMID 32296183]; ETS1 (IntAct) [PMID 20195357]; EYA4 (BioGRID) [PMID 28675297]; FAAP20 (IntAct/BioGRID) [PMID 32296183]; FAM110A (IntAct/BioGRID) [PMID 32296183]; FAM221A (IntAct/BioGRID) [PMID 32296183]; FAM222B (IntAct/BioGRID) [PMID 32296183]; FAM90A1 (IntAct/BioGRID) [PMID 32296183]; FBXW11 (BioGRID) [PMID 25332235]; FBXW4 (BioGRID) [PMID 26186194, 33961781]; FBXW5 (BioGRID) [PMID 37689310]; FBXW8 (IntAct/DIP/BioGRID) [PMID 21572988]; FDXR (BioGRID) [PMID 33961781]; FHIP1A (IntAct) [PMID 34882091]; FLNA (BioGRID) [PMID 26344197]; FOXO1 (BioGRID) [PMID 36964488].
PFDN5 interacts with FOXO3 (BIND) [PMID 15084260]; FZR1 (BioGRID) [PMID 33306668]; GFM1 (BioGRID) [PMID 33961781]; GFPT1 (BioGRID) [PMID 26344197]; GH1 (IntAct) [PMID 17353931]; GLRX3 (IntAct/BioGRID) [PMID 25416956]; GLYCTK (IntAct/BioGRID) [PMID 32296183]; GNB1 (IntAct/BioGRID) [PMID 25036637, 33961781]; GNB2 (IntAct/BioGRID) [PMID 25036637, 28514442, 33961781, 37689310]; GNB4 (IntAct) [PMID 25036637]; GNB5 (IntAct/BioGRID) [PMID 25036637, 26186194, 33961781]; GOLPH3 (BioGRID) [PMID 26344197]; GPANK1 (IntAct/BioGRID) [PMID 32296183]; GPC1 (BioGRID) [PMID 22863883]; GRWD1 (BioGRID) [PMID 37689310]; GSTO2 (IntAct/BioGRID) [PMID 32296183]; GTPBP10 (BioGRID) [PMID 33961781]; GUCD1 (IntAct/BioGRID) [PMID 32296183]; GUF1 (BioGRID) [PMID 33961781]; H3-3A (BIND) [PMID 15616580]; H3-3B (BIND) [PMID 15616580]; H3-4 (BIND) [PMID 16025112]; H4C1 (BIND) [PMID 15616580]; H4C11 (BIND) [PMID 15616580]; H4C12 (BIND) [PMID 15616580].
PFDN5 interacts with H4C13 (BIND) [PMID 15616580]; H4C14 (BIND) [PMID 15616580]; H4C15 (BIND) [PMID 15616580]; H4C16 (BIND) [PMID 15616580]; H4C2 (BIND) [PMID 15616580]; H4C3 (BIND) [PMID 15616580]; H4C4 (BIND) [PMID 15616580]; H4C5 (BIND) [PMID 15616580]; H4C6 (BIND) [PMID 15616580]; H4C8 (BIND) [PMID 15616580]; H4C9 (BIND) [PMID 15616580]; HAL (BioGRID) [PMID 33961781]; HAPLN2 (IntAct/BioGRID) [PMID 32296183]; HARS2 (BioGRID) [PMID 33961781]; HDAC1 (IntAct/BioGRID) [PMID 11585818, 23752268, 24981860, 31980649]; HDAC2 (BioGRID) [PMID 24981860]; HEMK1 (BioGRID) [PMID 33961781]; HHEX (IntAct/BioGRID) [PMID 32296183]; HNF4A (BIND) [PMID 14988562]; HOXB9 (IntAct/BioGRID) [PMID 32296183]; HOXC8 (IntAct/BioGRID) [PMID 32296183]; HSPA2 (IntAct) [PMID 25036637]; HTT (IntAct) [PMID 32814053]; IARS1 (BioGRID) [PMID 22939629]; IARS2 (BioGRID) [PMID 33961781].
PFDN5 interacts with IKBKE (IntAct) [PMID 17353931]; IKBKG (IntAct/BioGRID) [PMID 20098747]; IKZF3 (IntAct/BioGRID) [PMID 25416956, 31515488, 32296183]; IL16 (IntAct/BioGRID) [PMID 32296183]; INCA1 (IntAct/BioGRID) [PMID 32296183]; IPO7 (BioGRID) [PMID 22863883]; IRAK1 (IntAct/BioGRID) [PMID 32707033]; IRX2 (IntAct/BioGRID) [PMID 32296183]; IRX6 (IntAct/BioGRID) [PMID 32296183]; ITSN1 (IntAct/BioGRID) [PMID 18654987]; JUN (BIND) [PMID 15546613]; KATNB1 (BioGRID) [PMID 37689310]; KCTD9 (IntAct/BioGRID) [PMID 32296183]; KDM1A (IntAct/BioGRID) [PMID 32296183]; KLF11 (IntAct) [PMID 32814053]; KLHDC2 (IntAct/BioGRID) [PMID 28514442, 33961781]; KLHL38 (IntAct/BioGRID) [PMID 32296183]; KLHL42 (IntAct/BioGRID) [PMID 32296183]; KMT2A (BIND) [PMID 15960974]; KRTAP13-2 (BioGRID) [PMID 33961781]; KRTAP13-3 (BioGRID) [PMID 33961781]; L3MBTL2 (IntAct/BioGRID) [PMID 27705803]; LARP4 (IntAct/BioGRID) [PMID 32296183]; LARS2 (BioGRID) [PMID 33961781]; LNX1 (IntAct/BioGRID) [PMID 32296183].
PFDN5 interacts with MAP2K5 (IntAct/BioGRID) [PMID 32296183]; MAP3K3 (IntAct) [PMID 14743216]; MAP4 (BioGRID) [PMID 35271311]; MAPK7 (IntAct/BioGRID) [PMID 23602568, 31980649, 32707033]; MAPT (IntAct) [PMID 35063084]; MCCC1 (BioGRID) [PMID 33961781]; METTL21A (IntAct/BioGRID) [PMID 32296183]; MISP (IntAct/BioGRID) [PMID 32296183]; MLST8 (BioGRID) [PMID 26186194]; MRPL45 (IntAct/BioGRID) [PMID 32296183]; MST1R (IntAct/BioGRID) [PMID 35384245]; MTG2 (BioGRID) [PMID 33961781]; MTIF2 (BioGRID) [PMID 33961781]; MYC (BIND/IntAct/DIP/BioGRID/HPRD) [PMID 9792694, 11567024, 11585818, 11844794, 12857727, 17728244 and 1 more]; MYOT (IntAct/BioGRID) [PMID 32296183]; MYOZ1 (IntAct/BioGRID) [PMID 32296183]; NARS2 (BioGRID) [PMID 33961781]; NCOR1 (BIND) [PMID 15531890]; NCOR2 (BIND) [PMID 15531890]; NDUFAF5 (BioGRID) [PMID 33961781]; NEK10 (IntAct/BioGRID) [PMID 32707033]; NEUROG2 (IntAct/BioGRID) [PMID 32296183]; NIF3L1 (BioGRID) [PMID 22863883]; NME4 (BioGRID) [PMID 33961781]; NOXA1 (IntAct/BioGRID) [PMID 32296183].
PFDN5 interacts with NRDC (BioGRID) [PMID 22863883]; NSUN2 (BioGRID) [PMID 22863883, 22939629]; NTAQ1 (IntAct/BioGRID) [PMID 32296183]; NUP43 (BioGRID) [PMID 26912792]; OBSL1 (DIP) [PMID 21572988]; PABPC1 (IntAct) [PMID 26496610]; PATZ1 (IntAct/BioGRID) [PMID 32296183]; PAX9 (IntAct/BioGRID) [PMID 32296183]; PCGF3 (IntAct/BioGRID) [PMID 27705803]; PDCD5 (DIP) [PMID 21572988]; PDCL3 (BioGRID) [PMID 35271311]; PDIA6 (BioGRID) [PMID 22863883]; PDK4 (IntAct/BioGRID) [PMID 32707033]; PDPR (BioGRID) [PMID 33961781]; PDRG1 (IntAct) [PMID 25036637]; PEX26 (IntAct) [PMID 32814053]; PEX7 (BioGRID) [PMID 33961781]; PFDN1 (BioGRID/HPRD) [PMID 14634002, 22844532, 22863883, 22939629, 24981860, 26344197 and 1 more]; PFDN2 (IntAct/BioGRID/HPRD) [PMID 14634002, 22844532, 22863883, 22939629, 24981860, 25036637 and 5 more]; PFDN4 (IntAct/BioGRID/HPRD) [PMID 14634002, 22939629, 24981860, 26344197, 28514442, 33961781]; PFDN6 (BioGRID/HPRD) [PMID 14634002, 22939629, 24981860, 26344197, 35271311]; PGS1 (BioGRID) [PMID 33961781]; PHF1 (IntAct/BioGRID) [PMID 32296183]; PHF24 (IntAct/BioGRID) [PMID 32296183]; PHF5A (BioGRID) [PMID 24981860].
PFDN5 interacts with PIK3R4 (IntAct/BioGRID) [PMID 32707033]; PILRA (IntAct/BioGRID) [PMID 32296183]; PITX1 (BIND/IntAct/BioGRID) [PMID 15960973, 32296183]; PITX2 (IntAct/BioGRID) [PMID 32296183]; PNPT1 (BioGRID) [PMID 33961781]; POC1A (IntAct/BioGRID) [PMID 26638075]; POC1B (IntAct/BioGRID) [PMID 26638075, 37689310]; POF1B (BioGRID) [PMID 33961781]; POGZ (IntAct/BioGRID) [PMID 32296183]; POLG (BioGRID) [PMID 33961781]; PPP1R12A (BioGRID) [PMID 22863883]; PPP2CB (IntAct/BioGRID) [PMID 19156129]; PPP2R5D (BioGRID) [PMID 26344197]; PPP3CA (BioGRID) [PMID 22863883]; PPP6R1 (IntAct/BioGRID) [PMID 24255178]; PPP6R2 (IntAct/BioGRID) [PMID 24255178]; PREPL (BioGRID) [PMID 33961781]; PRKAB2 (IntAct/BioGRID) [PMID 32296183]; PRKAG3 (IntAct/BioGRID) [PMID 32707033]; PRKAR1A (BioGRID) [PMID 22863883]; PRORP (BioGRID) [PMID 33961781]; PRPF18 (IntAct/BioGRID) [PMID 32296183]; PRPF19 (BioGRID) [PMID 29395067]; PRPF4 (IntAct/BioGRID) [PMID 19615732]; PRR35 (IntAct/BioGRID) [PMID 32296183].
PFDN5 interacts with PSMB4 (IntAct/BioGRID) [PMID 32296183]; PSMB8 (IntAct/BioGRID) [PMID 32296183]; PSMC4 (BioGRID) [PMID 17786314]; PSMD8 (BioGRID) [PMID 17786314]; PSME3 (IntAct/BioGRID) [PMID 25416956, 32296183]; PTGES3L-AARSD1 (BioGRID) [PMID 22863883]; PUS1 (BioGRID) [PMID 22863883]; RBBP7 (BioGRID) [PMID 37689310]; RBL2 (BIND) [PMID 15525513]; RC3H2 (BioGRID) [PMID 30209976]; RIBC1 (IntAct/BioGRID) [PMID 32296183]; RIGI (BioGRID) [PMID 32513696]; RIPPLY1 (IntAct/BioGRID) [PMID 32296183]; RNF115 (BioGRID) [PMID 22844532]; RPA1 (BioGRID) [PMID 22863883]; RPAP3 (IntAct) [PMID 25036637]; RPL10 (BioGRID) [PMID 33961781]; RPN2 (BioGRID) [PMID 36168628]; RPRD1B (BioGRID) [PMID 22863883]; RSRC2 (IntAct/BioGRID) [PMID 32296183]; RUSC1 (IntAct/BioGRID) [PMID 32296183]; SAMM50 (BioGRID) [PMID 32877691]; SAXO1 (IntAct/BioGRID) [PMID 32296183]; SAXO4 (IntAct/BioGRID) [PMID 32296183]; SCNM1 (IntAct/BioGRID) [PMID 32296183].
PFDN5 interacts with SDCBP (IntAct/BioGRID) [PMID 32296183]; SERPINB4 (BioGRID) [PMID 33961781]; SERPINB5 (BioGRID) [PMID 33961781]; SH3GL1 (BioGRID) [PMID 22863883]; SHISA6 (IntAct/BioGRID) [PMID 32296183]; SIN3A (BioGRID) [PMID 11585818]; SKIC2 (BioGRID) [PMID 24981860]; SKIC3 (BioGRID) [PMID 24981860]; SKIC8 (IntAct/BioGRID) [PMID 24981860, 33961781, 37689310]; SKP1 (DIP) [PMID 21572988]; SKP2 (BioGRID) [PMID 17786314]; SLAIN1 (IntAct/BioGRID) [PMID 32296183]; SMAP1 (IntAct/BioGRID) [PMID 32296183]; SMAP2 (BioGRID) [PMID 29395067]; SMARCA4 (BIND) [PMID 15616580]; SMARCA5 (BIND) [PMID 15616580]; SMG9 (IntAct/BioGRID) [PMID 32296183]; SNAI1 (IntAct/BioGRID) [PMID 32296183]; SNRNP25 (IntAct/BioGRID) [PMID 32296183]; SNRNP40 (BioGRID) [PMID 37689310]; SNRPB (IntAct/BioGRID) [PMID 32296183]; SOHLH1 (IntAct/BioGRID) [PMID 32296183]; SP1 (BIND/BioGRID) [PMID 15550242, 18281035]; SPAG8 (IntAct/BioGRID) [PMID 32296183]; SPG21 (IntAct/BioGRID) [PMID 32296183].
PFDN5 interacts with SPMIP2 (IntAct/BioGRID) [PMID 32296183]; SPMIP4 (IntAct/BioGRID) [PMID 32296183]; SSRP1 (BIND) [PMID 15616580]; STAT5A (BIND) [PMID 15735688]; STK19 (IntAct/BioGRID) [PMID 32296183]; STYXL1 (BioGRID) [PMID 28675297]; SUGCT (BioGRID) [PMID 33961781]; SYCE1L (BioGRID) [PMID 32296183]; SYT17 (IntAct/BioGRID) [PMID 32296183]; TAF6L (IntAct/BioGRID) [PMID 32296183]; TANK (IntAct/BioGRID) [PMID 30561431]; TBK1 (BioGRID) [PMID 37506885]; TBX3 (IntAct/BioGRID) [PMID 32296183]; TCF19 (IntAct/BioGRID) [PMID 32296183]; TFG (IntAct/BioGRID) [PMID 32296183]; TLE5 (IntAct/BioGRID) [PMID 32296183]; TP53 (BIND) [PMID 15735750, 15897882, 16009130]; TP73 (BIND/BioGRID/HPRD) [PMID 11844794]; TRAPPC6A (IntAct/BioGRID) [PMID 32296183]; TRIM28 (BioGRID) [PMID 11585818]; TRIM67 (BioGRID) [PMID 36215168]; TRIP13 (DIP) [PMID 21572988]; TRMT2B (BioGRID) [PMID 33961781]; TTC33 (BioGRID) [PMID 24981860]; TUBA1A (IntAct/BioGRID) [PMID 27291054, 29568061, 34079125].
PFDN5 interacts with TUBA1B (BioGRID/HPRD) [PMID 11535601, 35271311]; TUBA3C (HPRD) [PMID 11535601]; TUBA3D (HPRD) [PMID 11535601]; TUBA3E (IntAct/BioGRID) [PMID 20360068]; TUBA4A (BioGRID) [PMID 34079125]; TUBB (BioGRID) [PMID 34079125]; TUBB3 (IntAct) [PMID 27291054]; TUBB4B (IntAct/BioGRID) [PMID 20360068, 35271311]; TUBB8 (BioGRID) [PMID 33961781]; TUBG1 (IntAct/BioGRID) [PMID 29568061]; UHMK1 (IntAct/BioGRID) [PMID 32707033]; URI1 (IntAct/BioGRID) [PMID 25036637, 27780869]; UXT (IntAct) [PMID 25036637]; VAX2 (IntAct/BioGRID) [PMID 32296183]; VBP1 (IntAct/DIP/BioGRID/HPRD) [PMID 14634002, 21572988, 22844532, 22863883, 22939629, 24981860 and 7 more]; VEZF1 (IntAct/BioGRID) [PMID 32296183]; VGLL1 (IntAct/BioGRID) [PMID 32296183]; VHL (IntAct/BioGRID) [PMID 17353931, 33137104]; VIRMA (BioGRID) [PMID 29507755]; WDR25 (IntAct/BioGRID) [PMID 32296183]; WDR5 (BioGRID) [PMID 37689310]; WDR53 (BioGRID) [PMID 37689310]; WDR82 (BioGRID) [PMID 37689310]; WDTC1 (BioGRID) [PMID 37689310]; WSB2 (IntAct) [PMID 25036637].
PFDN5 interacts with XPO5 (BioGRID) [PMID 22863883]; YPEL5 (IntAct/BioGRID) [PMID 32296183]; YTHDC1 (BioGRID) [PMID 34048709]; ZC2HC1C (IntAct/BioGRID) [PMID 32296183]; ZNF148 (IntAct/BioGRID) [PMID 32296183]; ZRANB1 (BioGRID) [PMID 35944360].
PFDN5 is in a complex with PFDN1 (IntAct/CORUM) [PMID 12456645, 14634002, 14681455, 31738558, 32699605]; PFDN2 (IntAct/CORUM) [PMID 12456645, 14634002, 14681455, 31738558, 32699605]; PFDN4 (IntAct/CORUM) [PMID 12456645, 14634002, 14681455, 31738558, 32699605]; PFDN6 (IntAct/CORUM) [PMID 12456645, 14634002, 14681455, 31738558, 32699605]; VBP1 (IntAct/CORUM) [PMID 12456645, 14634002, 14681455, 31738558, 32699605].